ABalpppaapv
Caenorhabditis elegans, WormBase anatomy annotations

embryonic cell

Identifier: WBbt:0006394
Parent terms: is a apoptotic cell; is a embryonic cell

Genes expressed here (3):
- egl-18 (Putative transcription factor egl-18): WBPaper00004833
- elt-6 (Transcription factor elt-6): WBPaper00004833
- hcp-3 (Histone H3-like centromeric protein hcp-3): uncertain, WBPaper00005281
